Organism: Homo sapiens
Source: miEAA, miRWalk GO mature

microRNAs (4):
hsa-miR-17-5p, hsa-miR-100-5p, hsa-miR-26b-5p, hsa-miR-155-5p

microRNA set: GO0043546 molybdopterin cofactor binding
